Organism: Homo sapiens
Source: ChEA3 tissue library, colon
Content: genes co-expressed with the factor in samples of this tissue

Co-expressed genes (300):
PDGFB HEY1 MYCT1 THSD1 RPL13AP5 MYLK2 PLXND1 ARHGAP23 FOXC2 ERG TBX1 C8orf58 PODXL A4GALT ANKRD1 KIF17 CABLES1 ROBO4 RPS6KA2 TM4SF18 LRRC32 NUAK1 CDH5 FTH1P15 FBXL7
PEAR1 LRRC8A ECSCR FLT4 TSPAN18 SEMA3G FGD5 TIE1 GNG11 MRPL50P2 TGFBR2 AFAP1L1 HNRNPUP1 KLHL4 EFEMP1 DIPK2B SNRPEP4 SELENON GPRC5B PDE2A HMGN2P15 PIEZO2 SOX18 ANGPT2 KDR
RP11-599J14.2 MRGPRX4 SEC14L1 PECAM1 PCDH12 CYP2AC1P CNN3 CASP12 RIPOR1 CSGALNACT1 SNAI1 GALNT18 DOCK9 HYAL2 RHOJ CYB5R3 UBE2SP1 AC255361.1 EGFL7 ART4 CCDC188 BMP6 GRAP VAT1 ABLIM3
GNAI2 GIPC3 MYH10 CDK2AP1 EDN1 ALPK3 SLC30A3 CTD-2319I12.10 MOV10L1 SPHK1 ZNF521 NRN1 EXOC6 UAP1L1 TMEM235 CNTNAP1 RP11-1012A1.7 RP11-101E5.7 TCF7L1 HOMER3 TAL1 TNFAIP1 ESM1 NRG3 TEAD2
LDB2 PXDC1 ERF HCRTR1 KANK3 TMEM109 ALDH1A1 LRRC70 TEK CDK2AP2P2 PPP1R16B GRAPL NTN4 PPM1F AC073621.2 ZNF618 BCL6B ENG MSANTD3 NID1 SHE KCNIP1 TDRD10 QRFPR HMGA1P1
PDPN CCN1 COL4A2 FZD4 VIM SASH1 SRGAP2D LEPR RASIP1 MARK4 GS1-184P14.2 TUBB6 LAMB2 P4HA3 UBTD1 SOX17 RP11-435F17.3 LRRC8C SOX7 COL4A1 PLS3 EHD2 LAMP3 PLSCR4 CRIM1
ITPRIP ANO2 SIRPA BEND3P2 SHC1 ADGRL4 CAVIN1 TRPV4 DIPK1B ABCA4 TIPE3 ZC3H7B RASGRF2 MSN CALCRL ASAP1 RP11-51F16.8 EPHB4 LATS2 GNA12 CD34 EPAS1 ECE1 OTOF ARHGAP31
ITGA5 RELN PSG8 SH3GL1 INKA1 USP13 SEPTIN5 CDH13 S1PR1 HSPG2 ITGB3 GJA1 IL6ST EXOC3L1 ADGRF5P2 ARAP3 ELK3 PIP5K1C ARHGEF17 N4BP3 MAPK11 BMX PRCP ADGRF5 ST3GAL1
NXN GRB10 MID2 SNCA NDRG4 CHST14 AC000078.5 GIMAP8 PXDN CAVIN2 PTGER4P2 TGFB1 RP11-740N7.4 ANXA5 TGIF2-RAB5IF LAMA4 HECW2 TIMP2 SLC12A4 MMRN1 MLLT1 LDOC1 THBS1 VWFP1 CDK17
ZBTB2 BOK ISY1-RAB43 GLRB IQCJ-SCHIP1 ZDHHC8 CLEC14A KCTD12 NINL SDC3 SMCO3 PPFIBP1 CAV1 HDAC7 BICD1 ELAPOR2 U82695.9 AC112198.1 DOCK6 SRPX CTC-273B12.7 DYSF TCF4 PLBD2 RFPL4AL1
MCAM SHISA4 SMYD2 RAI14 PKN1 PIEZO1 CCDC74B SLC2A12 TMEM255B DEGS1 ATOH8 ARMCX2 PALM2AKAP2 FMNL3 PARVB RAB11FIP5 ADAMTS6 RP11-665C16.9 NRP2 HMGN2P3 ABBA01000934.1 TNFSF18 PLA2G4C PIR RP11-1166P10.1
CIMAP1D WWTR1 SHROOM4 NTAN1 TSPAN14 LMO2 CCDC74A TBC1D25 RP11-514P8.7 ARHGEF15 VPS18 ARHGEF28 RP11-748H22.1 AC004837.3 CNTNAP3P2 HHIP KIF3C RP11-3J10.7 FLI1 QRICH2 CTD-3148I10.9 LDLRAD3 FAR2P2 CYP26C1 RP11-322E11.6

Transcription factor: GATA2 (GATA binding protein 2)
